FCHO1
Homo sapiens, miEAA, NPInter mature

microRNAs (14):
hsa-miR-20b-3p, hsa-miR-302a-3p, hsa-miR-302b-3p, hsa-miR-302d-3p, hsa-miR-302e, hsa-miR-372-3p, hsa-miR-373-3p, hsa-miR-493-5p, hsa-miR-520a-5p, hsa-miR-520b-3p, hsa-miR-520c-3p, hsa-miR-520d-5p, hsa-miR-520e-3p, hsa-miR-520f-3p
